Gene list: Perivascular Epithelioid Cell Neoplasms
Species: Homo sapiens
Database: Enrichr library DisGeNET
Set type: genes associated with a disease
Resource: https://www.disgenet.org

Genes (12):
- TSC1 (TSC complex subunit 1)
- CTSK (cathepsin K)
- TSC2 (TSC complex subunit 2)
- TP53 (tumor protein p53)
- PMEL (premelanosome protein)
- SFPQ (splicing factor proline and glutamine rich)
- TFE3 (transcription factor binding to IGHM enhancer 3)
- RAD51B (RAD51 paralog B)
- NF2 (NF2, moesin-ezrin-radixin like (MERLIN) tumor suppressor)
- APH1A (aph-1A gamma-secretase subunit)
- VIM (vimentin)
- IGFBP7 (insulin like growth factor binding protein 7)
